Organism: Homo sapiens
Source: Harmonizome dataset HuGE Navigator Gene-Phenotype Associations
Set type: phenotype
Association: gene-phenotype associations by automated GWAS curation
Measurement: genetic association by text-mining

Genes (1):
- CD14 (CD14 molecule)

Gene set: Croup
A respiratory system infectious disease that involves inflammation, edema, and subsequent obstruction of the larynx, trachea, and bronchi. The disease is caused by viruses, bacteria, allergies and inhaled irritants. It is marked by episodes of difficult breathing and hoarse metallic cough in infants and young children. Croup is caused by parainfluenza virus (types 1 and 2), Influenza A and B viruses, Measles virus, adenovirus, respiratory syncytial virus, Staphylococcus and Streptococcus. (Human Disease Ontology, DOID_9395)
